Disease: congenital disorder of glycosylation Ik
Species: Xenopus tropicalis
Database: Alliance of Genome Resources disease annotations
Description: A congenital disorder of glycosylation I that is characterized by severe developmental and psychomotor delay, muscular hypotonia, intractable early-onset seizures, and microcephaly and has material basis in homozygous or compound heterozygous mutation in the gene encoding beta-1,4-mannosyltransferase on chromosome 16p13.
Identifier: DOID:0080563
Synonyms: ALG1-congenital disorder of glycosylation; ALG1-related condition; CDG1K; CDG Ik; CDGIk; congenital disorder of glycosylation 1k
Parent terms: is a congenital disorder of glycosylation type I; is a autosomal recessive disease
Evidence codes: IEA electronic annotation

Associated genes (1):
- alg1 (ALG1, chitobiosyldiphosphodolichol beta-mannosyltransferase): implicated via orthology, IEA based on ALG1 (Hsa), ALG1 (Sce)
